# GO0042221 response to chemical stimulus

Organism: Homo sapiens
Source: miEAA, miRWalk GO mature

microRNAs (7):
hsa-miR-100-5p, hsa-miR-133a-3p, hsa-miR-335-5p, hsa-miR-33a-5p, hsa-miR-340-5p, hsa-miR-375-3p, hsa-miR-98-5p
